Organism: Mus musculus
Source: miEAA, miRTarBase mature

microRNAs (5):
- mmu-miR-466d-5p
- mmu-miR-466i-5p
- mmu-miR-466k
- mmu-miR-466l-5p
- mmu-miR-692

microRNA set: Adamts17
